# PIK3C2B

Organism: Homo sapiens
Source: Harmonizome dataset Pathway Commons Protein-Protein Interactions
Set type: interacting protein
Association: protein-protein associations from low-throughput or high-throughput protein-protein interaction data
Measurement: association by data aggregation

phosphatidylinositol-4-phosphate 3-kinase, catalytic subunit type 2 beta. The protein encoded by this gene belongs to the phosphoinositide 3-kinase (PI3K) family. PI3-kinases play roles in signaling pathways involved in cell proliferation, oncogenic transformation, cell survival, cell migration, and intracellular protein trafficking. This protein contains a lipid kinase catalytic domain as well as a C-terminal C2 domain, a characteristic of class II PI3-kinases. C2 domains act as calcium-dependent phospholipid binding motifs that mediate translocation of proteins to membranes, and may also mediate protein-protein interactions. The PI3-kinase activity of this protein is sensitive to low nanomolar levels of the inhibitor wortmanin. The C2 domain of this protein was shown to bind phospholipids but not Ca2+, which suggests that this enzyme may function in a calcium-independent manner. [provided by RefSeq, Jul 2008] (NCBI Entrez Gene Database, 5287)

Genes (631):
MAPK8 DCC TRAPPC3 WDR6 ARPC5 SEL1L GSK3B WASF1 PRKCZ AKT1S1 CDC42BPB PTPN1 RAB2A CNN2 CTTN STAM RAPGEF4 SCARB2 CPNE1 MYO7B STOML2 CADPS2 SLC25A5 KIFC1 ANXA9
PTPN18 GRB2 SLC30A9 SEC61B PDCD4 SPECC1L ERBB2 PLEK2 CHMP5 RAB7A FLNB PRKAG1 ACTN4 KIF5B RAB10 SEC31A UCHL3 RAB5B PRAF2 CDIPT PRKAB1 RAB14 COMMD3 ERRFI1 SMC3
AP1M2 PDGFRA BIN1 PLA2G4B ARHGAP12 ANXA1 ARHGAP35 YWHAZ EXOC1 ACTG1 ACTR2 RAB21 PTPN12 EXOC5 MYCBP PPP4R3A CRK RHOT2 PDS5A SMC4 STXBP3 CFL1 VPS51 CCND1 VEGFA
STAT3 EPS15L1 RAB9A PTPN11 BAZ1B GOSR2 ERLIN1 EHD1 PKN2 TAP1 VAC14 VPS25 PIK3C2A CSRP1 ATM PTP4A1 ARF4 CDC42 CLTC ATP6V0C LRP10 IRS4 MAP2K4 DNM2 YWHAB
NCAPG WASF3 LMO7 YWHAQ VIPAS39 STX17 CALR OSBP YWHAH XPO7 RAB6A SNX14 SEC23A VAPA TAGLN2 BCAP29 HGS PTPRJ VPS18 IST1 EPHB2 TRIM24 SFN VTA1 GIT1
SWAP70 GDI2 PDGFB RANGAP1 VPS29 EPS8 PPM1A ANKRD11 ATP6V1E1 USP9X SNPH SIRPA SCAMP1 PIK3R1 HSPA1B CDK5 PPP1R7 FRS2 RADIL RHOA ATP6V1C2 VPS4B CHMP1A MAP4K3 CDK1
SH3PXD2B ARL6IP1 RSU1 GBF1 ATG7 ACTR3 RAB5A PDCD6 SFT2D3 ARL2 PHB2 IGF2BP1 GLYR1 WASF2 SCFD1 NRAS PRKD1 SDF4 EXOC7 PITPNB VAV3 PRKCH PRKDC EPHA2 SLC25A13
NTNG2 PTK2 STARD10 TRIM28 AGK PHB1 EIF2B3 BET1 GNAI1 ASAP1 DYNC1I2 PIK3AP1 VPS26A KIRREL1 CAB39 TXLNA EXOC2 SEPTIN10 ARCN1 SEPTIN9 ATP6V1G1 MAPK14 PDGFD GNB1 ACOT11
SCP2 COG4 SEPTIN2 VCP MAPKAPK3 NISCH ITSN2 BCAP31 STAMBPL1 COPE RAB13 MAPK7 VAV2 LIN7C RAB43 MAP2K3 NSF SEPTIN11 VAMP7 PRKCQ MYOF NSMCE3 USH1C RAB19 TRIM27
STX18 GNAI2 RABEP1 GOLPH3 ELMO3 TMED10 STAMBP NCKIPSD GOLIM4 ATG5 SH2D5 TAP2 CANX TEC RIF1 AKT1 BRK1 PPP1CA RTN3 ATP6V1C1 WIPF1 COG3 SGK3 HLA-C SNX4
TEK EPB41L2 STAG1 RINT1 WAS SEC22B ASAP2 KITLG SHC1 RAB8A PDGFC CTNND1 MOSPD2 VPS33A PDGFA ATP6V1B2 SOS1 WDR77 VPS35 PLCG1 DUSP3 EFNB1 USP8 IQGAP1 CD2AP
ABI1 FGD4 WASL PLEKHA7 MAPRE1 ERGIC1 ANXA2 PIN1 VPS4A RAB17 PGAM5 RMND1 COPB1 UNC93B1 TFRC ARPC3 DYNC1LI2 EPHB1 STXBP2 SMAD4 CENPV ARPC4 ASPSCR1 MAPK8IP3 GPRC5A
GAREM1 UBC EIF2B4 DNM1 CHMP2A PDPK1 ATP6V1H NAPG ANXA6 CSK ANXA4 SOS2 PLEKHF2 ARPC1A SPRY2 KHDRBS1 RBX1 VAPB PLEKHG3 RASL11A SYK WIPF3 ANXA11 SLC25A6 ASAH1
NTN1 CHP1 USE1 RHOT1 RAB33B STX16 AP2A1 GAREM2 PRKCE ULK3 VAMP3 BLOC1S6 ADRM1 TNFAIP8 SEPTIN14 ATP6V1A RAB11B GOSR1 PLEC MVP SKP1 AHNAK HUNK KDR AP1G1
KLC1 LGMN RBBP6 NCKAP1 DNM3 RALA GNAS NIBAN2 WASHC2A PRKCI PRKCG ABR DNMBP RAP1A WDR44 RAN LAMP1 FGD6 TP53BP2 AKT2 RRAS ERGIC3 PLEKHA5 EPS8L2 SMAD2
ARPC2 PPP5C ZFYVE1 PRKCD SPRY3 SCAMP2 STARD5 ITSN1 LTK URGCP PDGFRB XPOT CLTA VPS37B RAP2B RABL6 DCTN2 MAP4K5 TXLNG SCFD2 TAB1 VAMP8 HTT STEAP3 SNX13
EXOC3 TOM1 RPS6KA5 SEC61A1 ECSIT MAPK1 TJP2 MYO10 FAU GNAI3 EIF2B5 ILKAP YWHAG DGKK DOCK6 STX3 PPM1B EXOC6 TRAPPC4 ZFPL1 MYH9 PPP1CC SNX12 ARL8A SLC25A33
COPG1 CTNNB1 SH3PXD2A BLOC1S5 AP3D1 PRKD3 PRKAR2A SMC1A KLC2 OSBPL10 CCDC50 PIK3R3 NRBP1 SPTBN1 SNAP23 EPS8L3 PIK3R2 ATP6V0D1 RAB35 VASP IQGAP2 ANXA3 SYNJ1 PPP1CB ZWILCH
NCK1 MAD2L1 KIF4A SIGMAR1 FNBP1L PLA2G4A RAP1GDS1 CYFIP2 ARHGAP8 DOCK5 PRKD2 SPRY1 ANXA5 GNA11 KIF20B CSNK2A2 RANBP1 IRS1 FLOT1 SHB ADAM10 VPS28 SYNJ2BP GIGYF2 IRS2
ARF1 EHD4 TRRAP EGFR SNX2 AP2B1 DIDO1 PLS1 TTYH2 EPHB3 ZWINT PLIN3 AIDA CASK SPINDOC RANBP17 BAZ1A AGER ANXA7 SNX1 ARAP1 HCFC1 CDK4 TSG101 SMC2
PPP2CA TLN1 CKAP5 STX4 TBC1D4 ODR4 RAB3GAP1 GAB2 SLAIN2 EIF2B1 TPX2 UHRF1 SNF8 MCM2 ACAP2 ZW10 RRAS2 SAR1A TLN2 GAA RAB1A ABI2 CACYBP YWHAE PSEN1
SNX5 TM9SF1 EIF2B2 DIAPH1 CPNE3 RAC1 EXOC8 PIK3CA NTN4 BCR RIMS1 XPO4 RAB5C SACM1L RALB CDC5L MTOR LRCH4 SNX3 EFNB2 CHD4 STX5 RACK1 BCCIP VPS36
LGR5 SPRY4 EIF2D ARHGEF10L DOCK4 CHD3 PRKCB RACGAP1 CNPY3 HRAS NTN3 STX12 FRMPD3 CHMP1B MRAS DYNC1H1 RSF1 ARL1 EXOC4 CBLB VPS16 PDS5B SYNE2 RABAC1 WIPF2
IQGAP3 PIK3CB ELMO2 KIF1A IPCEF1 SEPTIN8 DCTN3 ANGPT1 PITPNA RAB18 CISD2 COPB2 HOOK1 PPP1R9B INPPL1 RHEB NUP50 SCAMP3 RAB23 ACTB ERLIN2 PTK2B PLEKHH1 NUDC BAIAP2
CSNK1A1 ARHGAP20 VPS33B DST PRKCA DOCK1 GAB1 KIT MARK2 SNX18 COPZ1 STAT1 PDCD6IP RABL3 TJP1 PSTPIP2 NTNG1 PLEKHA2 SEPTIN7 AKT3 KIF2A GRIPAP1 VTI1A HACD3 GOPC
JAK1 KLC4 ATP6V1D CBL MAPK3 DGKQ

Link: http://www.ncbi.nlm.nih.gov/gene/5287
